Gene set: Modulation of interferon signaling by chaperones
Species: Homo sapiens
Database: Enrichr library BioPlanet 2019
Set type: genes taking part in a curated pathway
Resource: https://tripod.nih.gov/bioplanet/

Genes (23):
IKBKB, RB1, LIN7A, HSPA1A, RELA, IKBKG, TNF, NFKBIA, DNAJA3, TP53, IFNG, JAK2, WT1, IFNGR2, TNFRSF1A, FRA16A, IFNGR1, CNTN2, USH1C, NFKB1, CHUK, TNFRSF1B, TAX1BP3
